Organism: Homo sapiens
Source: miEAA, miRTarBase mature

microRNAs (1):
hsa-miR-26b-5p

microRNA set: SMPD3
